Organism: Rattus norvegicus
Source: miEAA, miRWalk GO mature

microRNAs (5):
rno-miR-1-3p rno-miR-21-5p rno-miR-132-3p rno-miR-23b-3p rno-miR-494-3p

microRNA set: GO0001933 negative regulation of protein phosphorylation
